Organism: Saccharomyces cerevisiae
Source: YeastEnrichr library GO Biological Process 2018
Set type: genes annotated to a Gene Ontology biological process

Genes (30):
SPP2 CDC5 RIM1 IRA1 SQS1 MTE1 KES1 MSH6 SWA2 VFA1 IRA2 BUD3 PMP2 SED4 OSH3 LRG1 MON1 LST4 BEM4 BAG7 MSH3 GTR2 SEC13 PMP1 MSH2
SAC7 POL30 LST7 IML1 CCZ1

Set: positive regulation of hydrolase activity (GO:0051345)
